Relations of Homo sapiens CDK17 in MSigDB transcription factor motif sets, through Pathway Commons

CDK17 has its expression controlled by EGR1; EGR4; FOXO4; KAT2B; LEF1; MAZ; MEIS1; MYB; PAX4; RXRB; SP1; SRY; YY1.